Curated Gene Ontology annotations of one organism
Evidence codes: EXP inferred from experiment; IC inferred by curator; IDA direct assay; IEP expression pattern; IMP mutant phenotype; IPI physical interaction; ISS sequence or structural similarity; NAS non-traceable author statement; RCA reviewed computational analysis; TAS traceable author statement

1,4-alpha-glucan branching enzyme activity (molecular function, GO:0003844)
- SBE1 (1,4-alpha-glucan-branching enzyme): enables, ISS

1-aminocyclopropane-1-carboxylate synthase activity (molecular function, GO:0016847)
- ST ACS1A (1-aminocyclopropane-1-carboxylate synthase): enables, ISS

3-methylbutanoyl-CoA dehydrogenase activity (molecular function, GO:0008470)
- IVD (Isovaleryl-CoA dehydrogenase, mitochondrial): enables, IDA PMID:11231285

4-coumarate-CoA ligase activity (molecular function, GO:0016207)
- 4CL2 (4-coumarate--CoA ligase 2): enables, ISS
- 4CL1 (4-coumarate--CoA ligase 1): enables, ISS

AMP kinase activity (molecular function, GO:0004017)
- ADK (Adenylate kinase): enables, ISS

ATP hydrolysis activity (molecular function, GO:0016887)
- AC85C (Actin-85C): enables, ISS
- P93585 (Actin-65): enables, ISS
- AC58 (Actin-58): enables, ISS
- P93587 (Actin-42): enables, ISS
- AC100 (Actin-100): enables, ISS
- AC101 (Actin-101): enables, ISS
- AC71 (Actin-71): enables, ISS
- P93586 (Actin-46): enables, ISS
- AC97 (Actin-97): enables, ISS
- P93584 (Actin-82): enables, ISS
- P81229 (Actin-79): enables, ISS
- P81228 (Actin-66): enables, ISS
- AC75 (Actin-75): enables, ISS

ATP:ADP antiporter activity (molecular function, GO:0005471)
- ANT1 (ADP/ATP translocase, mitochondrial): enables, ISS
- ANT (ADP/ATP translocase, mitochondrial): enables, ISS

D-ribulose-phosphate 3-epimerase activity (molecular function, GO:0004750)
- Q43843 (Ribulose-phosphate 3-epimerase, chloroplastic): enables, ISS

DNA binding (molecular function, GO:0003677)
- WHY2 (Single-stranded DNA-binding protein WHY2, mitochondrial): enables, IDA PMID:21911368

DNA-binding transcription factor activity (molecular function, GO:0003700)
- WHY1 (Single-stranded DNA-binding protein WHY1, chloroplastic): enables, IDA PMID:14960277

GTPase activity (molecular function, GO:0003924)
- P51824 (ADP-ribosylation factor 1): enables, ISS

L-3-cyanoalanine synthase activity (molecular function, GO:0050017)
- PCAS-1 (Bifunctional L-3-cyanoalanine synthase/cysteine synthase 1, mitochondrial): enables, IDA PMID:10795315

NADPH dehydrogenase activity (molecular function, GO:0003959)
- NDA1 (Internal alternative NAD(P)H-ubiquinone oxidoreductase A1, mitochondrial): enables, ISS; enables, IDA PMID:10571867

RNA binding (molecular function, GO:0003723)
- eIF4E (eIF-4F 25 kDa subunit): enables, ISS
- eIF4Ea (Eukaryotic translation initiation factor 4E allele A): enables, ISS

UDP-arabinopyranose mutase activity (molecular function, GO:0052691)
- UPTG1 (Probable UDP-arabinopyranose mutase 1): enables, ISS
- UPTG2 (Probable UDP-arabinopyranose mutase 2): enables, ISS

UDP-glucosyltransferase activity (molecular function, GO:0035251)
- SGT1 (Solanidine UDP-glucose glucosyltransferase 1): enables, IDA PMID:9076990

alcohol dehydrogenase (NAD+) activity (molecular function, GO:0004022)
- ADH3 (Alcohol dehydrogenase 3): enables, ISS
- ADH1 (Alcohol dehydrogenase 1): enables, EXP PMID:2102855
- ADH2 (Alcohol dehydrogenase 2): enables, ISS

colneleate synthase activity (molecular function, GO:0102895)
- DES (Divinyl ether synthase CYP74D2): enables, EXP PMID:11696374

cysteine synthase activity (molecular function, GO:0004124)
- PCAS-1: enables, IDA PMID:10795315

cytochrome-c oxidase activity (molecular function, GO:0004129)
- COX2 (Cytochrome c oxidase subunit 2): enables, ISS

dihydrolipoyllysine-residue succinyltransferase activity (molecular function, GO:0004149)
- P81896 (Dihydrolipoamide-residue succinyltransferase component of 2-oxoglutarate dehydrogenase complex): enables, EXP PMID:10510296

formate dehydrogenase (NAD+) activity (molecular function, GO:0008863)
- FDH1 (Formate dehydrogenase, mitochondrial): enables, EXP PMID:8278546

fructokinase activity (molecular function, GO:0008865)
- HXK1 (Hexokinase-1): enables, EXP PMID:10482667

galacturonate binding (molecular function, GO:0048032)
- P93788 (Remorin): enables, IDA PMID:8989883

glucokinase activity (molecular function, GO:0004340)
- HXK1: enables, EXP PMID:10482667

glucose-6-phosphate dehydrogenase activity (molecular function, GO:0004345)
- G6PDH (Glucose-6-phosphate 1-dehydrogenase, cytoplasmic isoform): enables, EXP PMID:8180621
- Q43839 (Glucose-6-phosphate 1-dehydrogenase, chloroplastic): enables, EXP PMID:9341136

identical protein binding (molecular function, GO:0042802)
- P04045 (Alpha-1,4 glucan phosphorylase L-1 isozyme, chloroplastic/amyloplastic): enables, IPI with UniProtKB:P04045 (occurs in chloroplast) PMID:9492303

innate immune receptor activity (molecular function, GO:0140376)
- Q5I6L8 (Potato late blight resistance protein R3a): enables, IDA PMID:16965554

inorganic diphosphate phosphatase activity (molecular function, GO:0004427)
- PPA1 (Soluble inorganic pyrophosphatase PPA1): enables, IDA PMID:8552717

linoleate 13S-lipoxygenase activity (molecular function, GO:0016165)
- LOX1.2 (Linoleate 9S-lipoxygenase 2): enables, IDA PMID:8702864
- LOX2.1 (Linoleate 13S-lipoxygenase 2-1, chloroplastic): enables, IDA PMID:8702864; enables, EXP PMID:11675388
- LOX3.1 (Linoleate 13S-lipoxygenase 3-1, chloroplastic): enables, IDA PMID:8702864

magnesium ion binding (molecular function, GO:0000287)
- PPA1: enables, IDA PMID:8552717

malate dehydrogenase (decarboxylating) (NAD+) activity (molecular function, GO:0004471)
- P37221 (NAD-dependent malic enzyme, mitochondrial): enables, ISS

manganese ion binding (molecular function, GO:0030145)
- LAP (Leucine aminopeptidase, chloroplastic): enables, ISS PMID:25716890

methionine adenosyltransferase activity (molecular function, GO:0004478)
- METK1 (S-adenosylmethionine synthase 1): enables, ISS
- METK2 (S-adenosylmethionine synthase 2): enables, ISS

neoxanthin synthase activity (molecular function, GO:0034020)
- NXS (Neoxanthin synthase, chloroplastic): enables, IDA PMID:11094161

oxidoreductase activity (molecular function, GO:0016491)
- NDB1 (External alternative NAD(P)H-ubiquinone oxidoreductase B1, mitochondrial): enables, IDA PMID:10571867; enables, ISS
- NDA1: enables, ISS; enables, IDA PMID:10571867

oxoglutarate dehydrogenase (succinyl-transferring) activity (molecular function, GO:0004591)
- P81895 (2-oxoglutarate dehydrogenase, mitochondrial): enables, IDA PMID:10510296

pattern recognition receptor activity (molecular function, GO:0038187)
- Ve1 (Leucine-rich repeat-containing N-terminal plant-type domain-containing protein): enables, EXP PMID:26946045

phenylalanine ammonia-lyase activity (molecular function, GO:0045548)
- PAL-2 (Phenylalanine ammonia-lyase 2): enables, ISS
- PAL-1 (Phenylalanine ammonia-lyase 1): enables, ISS

phosphatidate cytidylyltransferase activity (molecular function, GO:0004605)
- CDS1 (Phosphatidate cytidylyltransferase 1): enables, EXP PMID:9085581

phosphoglucomutase activity (molecular function, GO:0004614)
- PGMP (Phosphoglucomutase, chloroplastic): enables, ISS
- PGM1 (Phosphoglucomutase, cytoplasmic): enables, ISS

protein binding (molecular function, GO:0005515)
- PCM1 (Calmodulin-1): enables, IPI with UniProtKB:Q9FMK7 PMID:15316289
- ATG8CL (Autophagy-related protein 8C-like): enables, IPI with UniProtKB:M1BJF6 PMID:26765567
- AGPS1 (Glucose-1-phosphate adenylyltransferase large subunit 1): enables, IPI with UniProtKB:P23509 PMID:19876371
- P23509 (Glucose-1-phosphate adenylyltransferase small subunit, chloroplastic/amyloplastic): enables, IPI with UniProtKB:Q00081 PMID:19876371
- P04045: enables, IPI with UniProtKB:P53535 (occurs in chloroplast) PMID:9492303
- STP-1 (Alpha-1,4 glucan phosphorylase L-2 isozyme, chloroplastic/amyloplastic): enables, IPI with UniProtKB:P04045 (occurs in chloroplast) PMID:9492303
- SEC5 (Exocyst complex component SEC5): enables, IPI with UniProtKB:D0NVB5 (occurs in cytosol) PMID:26336092
- JOKA2 (Protein JOKA2): enables, IPI with UniProtKB:M1C146 PMID:26765567

pyridoxal phosphate binding (molecular function, GO:0030170)
- TD (Threonine dehydratase biosynthetic, chloroplastic): enables, ISS

quinol-cytochrome-c reductase activity (molecular function, GO:0008121)
- CYCL (Cytochrome c1-2, heme protein, mitochondrial): enables, ISS
- FES1 (Cytochrome b-c1 complex subunit Rieske, mitochondrial): enables, ISS

sequence-specific DNA binding (molecular function, GO:0043565)
- WHY1: enables, IDA PMID:14960277

serine-type endopeptidase inhibitor activity (molecular function, GO:0004867)
- P84794 (Antifungal protein J): enables, IDA PMID:16076139
- P84813 (Potamin-1): enables, IDA PMID:15809084

short-chain 2-methyl fatty acyl-CoA dehydrogenase activity (molecular function, GO:0003853)
- 2MBCD (2-methylacyl-CoA dehydrogenase, mitochondrial): enables, IDA PMID:15574432

threonine deaminase activity (molecular function, GO:0004794)
- TD: enables, ISS

transketolase activity (molecular function, GO:0004802)
- Q43848 (Transketolase, chloroplastic): enables, ISS

translation initiation factor activity (molecular function, GO:0003743)
- eIF4E: enables, ISS
- eIF4Ea: enables, ISS

tropinone reductase activity (molecular function, GO:0050358)
- trII (Tropinone reductase II): enables, IDA PMID:11855731

2-methylbut-2-enoyl-CoA(4-) metabolic process (biological process, GO:1902192)
- 2MBCD: involved in, IDA PMID:15574432

2-methylbutanoyl-CoA(4-) catabolic process (biological process, GO:1902190)
- 2MBCD: involved in, IDA PMID:15574432

3-methylbut-2-enoyl-CoA(4-) metabolic process (biological process, GO:1902198)
- IVD: involved in, IDA PMID:11231285

L-isoleucine biosynthetic process (biological process, GO:1901705)
- TD: involved in, ISS

abscisic acid biosynthetic process (biological process, GO:0009688)
- NXS: involved in, IC PMID:11094161

autophagosome assembly (biological process, GO:0000045)
- ATG8CL: involved in, IDA PMID:26765567

auxin-activated signaling pathway (biological process, GO:0009734)
- EBP1 (ERBB-3 BINDING PROTEIN 1): involved in, IMP PMID:17024182

cell cycle G1/S phase transition (biological process, GO:0044843)
- EBP1: involved in, ISS

cell-cell signaling (biological process, GO:0007267)
- P93788: involved in, NAS PMID:8989883

defense response to Gram-positive bacterium (biological process, GO:0050830)
- P84813: involved in, IDA PMID:15809084

defense response to fungus (biological process, GO:0050832)
- ATG8CL: involved in, IDA PMID:29932422
- WHY1: involved in, TAS PMID:14960277
- P84794: involved in, IDA PMID:16076139
- P84813: involved in, IDA PMID:15809084
- JOKA2: involved in, IDA PMID:29932422

defense response to virus (biological process, GO:0051607)
- eIF4E: involved in, ISS
- eIF4Ea: involved in, ISS

diphosphate metabolic process (biological process, GO:0071344)
- PPA1: involved in, IDA PMID:8552717

generation of precursor metabolites and energy (biological process, GO:0006091)
- P81895: involved in, IDA PMID:10510296

glycoprotein biosynthetic process (biological process, GO:0009101)
- UPTG1: involved in, IDA PMID:10580281
- UPTG2: involved in, IDA PMID:10580281

green leaf volatile biosynthetic process (biological process, GO:0010597)
- LOX2.1: involved in, TAS PMID:17005920

hydrogen peroxide biosynthetic process (biological process, GO:0050665)
- RPH1 (Protein RESISTANCE TO PHYTOPHTHORA 1, chloroplastic): involved in, ISS

isovaleryl-CoA(4-) catabolic process (biological process, GO:1902196)
- IVD: involved in, IDA PMID:11231285

positive regulation of DNA-templated transcription (biological process, GO:0045893)
- WHY1: involved in, IDA PMID:14960277

positive regulation of defense response to oomycetes (biological process, GO:1902290)
- RPH1: involved in, IMP PMID:19170932

regulation of cell division (biological process, GO:0051302)
- EBP1: involved in, IMP PMID:17024182

regulation of cell growth (biological process, GO:0001558)
- EBP1: involved in, IMP PMID:17024182

response to abscisic acid (biological process, GO:0009737)
- TD: involved in, IEP PMID:1392612

response to jasmonic acid (biological process, GO:0009753)
- TD: involved in, IEP PMID:1392612

response to water deprivation (biological process, GO:0009414)
- P80471 (Light-induced protein, chloroplastic): involved in, IEP PMID:9839468

response to wounding (biological process, GO:0009611)
- TD: involved in, IEP PMID:1392612

steroid metabolic process (biological process, GO:0008202)
- SGT1: involved in, IDA PMID:9076990

translational initiation (biological process, GO:0006413)
- eIF4E: involved in, ISS
- eIF4Ea: involved in, ISS

xanthophyll biosynthetic process (biological process, GO:0016123)
- NXS: involved in, IDA PMID:11094161

Golgi apparatus (cellular component, GO:0005794)
- UPTG1: located in, ISS
- UPTG2: located in, ISS

autophagosome membrane (cellular component, GO:0000421)
- ATG8CL: located in, IDA PMID:26765567

chloroplast (cellular component, GO:0009507)
- LOX2.1: located in, RCA PMID:17005920
- RPH1: located in, ISS
- LOX3.1: located in, RCA PMID:17005920

chloroplast thylakoid membrane (cellular component, GO:0009535)
- P80471: located in, IDA PMID:8717138
- Q43848: located in, ISS
- Q43843: located in, ISS

cytoplasm (cellular component, GO:0005737)
- eIF4E: located in, ISS
- ADH3: located in, ISS
- PGM1: located in, ISS
- ADK: located in, ISS
- eIF4Ea: located in, ISS
- ADH1: located in, ISS
- PPA1: located in, EXP PMID:10092174
- ADH2: located in, ISS
- G6PDH: located in, ISS

cytoskeleton (cellular component, GO:0005856)
- ATG8CL: located in, IDA PMID:26765567

mitochondrial inner membrane (cellular component, GO:0005743)
- CYCL: located in, ISS
- P80499 (Cytochrome c oxidase subunit 5B, mitochondrial): located in, ISS
- P80269 (NADH dehydrogenase [ubiquinone] iron-sulfur protein 8, mitochondrial): located in, EXP PMID:8294484
- COX2: located in, ISS
- FES1: located in, ISS
- ANT1: located in, ISS
- P46269 (Cytochrome b-c1 complex subunit 8): located in, ISS
- P48505 (Ubiquinol-cytochrome c reductase complex 6.7 kDa protein): located in, ISS
- P48504 (Cytochrome b-c1 complex subunit 6): located in, ISS
- P46270 (Cytochrome b-c1 complex subunit 9): located in, ISS
- MT-CYB (Cytochrome b): located in, ISS
- P48502 (Cytochrome b-c1 complex subunit 7): located in, ISS
- P80497 (ATP synthase small subunit 6, mitochondrial): located in, ISS
- ANT: located in, ISS

mitochondrial intermembrane space (cellular component, GO:0005758)
- NDB1: located in, IDA PMID:10571867; located in, ISS

mitochondrial matrix (cellular component, GO:0005759)
- NDA1: located in, ISS; located in, IDA PMID:10571867
- P37221: located in, ISS

mitochondrial membrane (cellular component, GO:0031966)
- P81896: located in, EXP PMID:10510296
- P81895: located in, IDA PMID:10510296

mitochondrion (cellular component, GO:0005739)
- FDH1: located in, EXP PMID:16668624; located in, EXP PMID:8278546

nucleus (cellular component, GO:0005634)
- eIF4E: located in, ISS
- eIF4Ea: located in, ISS
- EBP1: located in, ISS

plant-type vacuole membrane (cellular component, GO:0009705)
- ATG8CL: located in, IDA PMID:26765567

plasma membrane (cellular component, GO:0005886)
- RBOHB (Respiratory burst oxidase homolog protein B): part of, IDA PMID:16551687
- P93788: located in, IDA PMID:8989883
- RBOHA (Respiratory burst oxidase homolog protein A): part of, IDA PMID:16551687

plastid (cellular component, GO:0009536)
- NXS: located in, IDA PMID:11094161

vacuolar membrane (cellular component, GO:0005774)
- ATG8CL: located in, EXP PMID:29932422

vacuole (cellular component, GO:0005773)
- P84794: located in, ISS
- P30941 (Serine protease inhibitor 7): located in, IDA PMID:1515078
- JOKA2: located in, EXP PMID:29932422

Organism: Solanum tuberosum
